Organism: Sus scrofa
Source: Gene Ontology annotations
Aspect: biological process
Evidence codes: IEA electronic annotation

Genes annotated directly (1):
- STOX1 (storkhead box 1): involved in, IEA

Further genes annotated to more specific terms (4):
- SSBP1 (single stranded DNA binding protein 1)
- METTL4 (methyltransferase 4, N6-adenosine)
- LIG3 (DNA ligase 3)
- ENDOG (endonuclease G)

GO term: regulation of mitochondrial DNA metabolic process
Any process that modulates the frequency, rate or extent of mitochondrial DNA metabolic process.
Identifier: GO:1901858
Synonyms: regulation of mitochondrial DNA metabolism; regulation of mtDNA metabolic process; regulation of mtDNA metabolism
Parent terms: is a regulation of DNA metabolic process
Regulates: regulates mitochondrial DNA metabolic process
Child terms with annotated genes: regulation of mitochondrial DNA replication (4); negative regulation of mitochondrial DNA metabolic process (1); positive regulation of mitochondrial DNA metabolic process (2)
